aminomethyltransferase activity
Canis lupus familiaris, Gene Ontology annotations

Catalysis of the reaction: N(6)-[(R)-S(8)-aminomethyldihydrolipoyl]-L-lysyl-[protein] + (6S)-5,6,7,8-tetrahydrofolate = N(6)-[(R)-dihydrolipoyl]-L-lysyl-[protein] + (6R)-5,10-methylene-5,6,7,8-tetrahydrofolate + NH4+.

Identifier: GO:0004047
Parent terms: is a hydroxymethyl-, formyl- and related transferase activity
Aspect: molecular function
Evidence codes: IBA biological aspect of ancestor; IEA electronic annotation; ISS sequence or structural similarity

Genes annotated directly (2):
- A0A8I3N6Q9: enables, IEA; IBA
- AMT (aminomethyltransferase): enables, IEA; ISS; IBA
